Tgif1
Mus musculus, miEAA, TransmiR Transcription factors precursor

microRNAs (189):
mmu-mir-6978, mmu-mir-1946b, mmu-mir-203, mmu-mir-7687, mmu-mir-326, mmu-mir-6975, mmu-mir-6990, mmu-mir-3092, mmu-mir-6999, mmu-mir-7031, mmu-mir-7092, mmu-mir-26a-1, mmu-mir-7688, mmu-mir-5129, mmu-mir-146b, mmu-mir-491, mmu-mir-7676-2, mmu-mir-546, mmu-mir-7233, mmu-mir-7094-1, mmu-mir-24-1, mmu-mir-301b, mmu-mir-25, mmu-mir-6951, mmu-mir-5122,
mmu-mir-130b, mmu-mir-5627, mmu-mir-1960, mmu-mir-6928, mmu-mir-5623, mmu-mir-6236, mmu-mir-12191, mmu-mir-3064, mmu-mir-7212, mmu-mir-8096, mmu-mir-1981, mmu-mir-7670, mmu-mir-1306, mmu-mir-7001, mmu-mir-6920, mmu-mir-5135, mmu-mir-687, mmu-mir-12186, mmu-mir-3473c, mmu-mir-8106, mmu-mir-6963, mmu-mir-106b, mmu-mir-7036a, mmu-mir-7666, mmu-mir-6950,
mmu-mir-7647, mmu-mir-6932, mmu-mir-7016, mmu-mir-7040, mmu-mir-1982, mmu-mir-7071, mmu-mir-6979, mmu-mir-6954, mmu-mir-6537, mmu-mir-12197, mmu-mir-7035, mmu-mir-7023, mmu-mir-142a, mmu-mir-12180, mmu-mir-1893, mmu-mir-6391, mmu-mir-210, mmu-mir-7674, mmu-mir-1945, mmu-mir-7026, mmu-mir-7235, mmu-mir-6970, mmu-mir-3094, mmu-mir-7065, mmu-mir-7006,
mmu-mir-128-2, mmu-mir-3535, mmu-mir-7069, mmu-mir-7008, mmu-mir-107, mmu-mir-6418, mmu-mir-6976, mmu-mir-3083b, mmu-mir-7042, mmu-mir-7662, mmu-mir-6962, mmu-mir-1967, mmu-mir-12193, mmu-mir-3084-1, mmu-mir-7015, mmu-mir-3060, mmu-mir-23b, mmu-mir-6516, mmu-mir-7085, mmu-mir-7013, mmu-mir-219a-1, mmu-mir-29b-1, mmu-mir-1970c, mmu-mir-1901, mmu-mir-7046,
mmu-mir-6971, mmu-mir-6926, mmu-mir-6949, mmu-mir-6966, mmu-mir-7119, mmu-mir-3098, mmu-mir-7088, mmu-mir-16-2, mmu-mir-1948, mmu-mir-7678, mmu-mir-6907, mmu-mir-5104b, mmu-mir-3618, mmu-mir-693, mmu-mir-7089, mmu-mir-338, mmu-mir-8108, mmu-mir-496b, mmu-mir-6407, mmu-mir-101c, mmu-mir-3569, mmu-mir-1291, mmu-mir-26b, mmu-mir-6345, mmu-mir-7676-1,
mmu-mir-8102, mmu-mir-22, mmu-mir-152, mmu-mir-664, mmu-mir-5620, mmu-mir-6913, mmu-mir-7009, mmu-mir-345, mmu-mir-7669, mmu-mir-103-1, mmu-mir-6965, mmu-mir-8094, mmu-mir-671, mmu-mir-15b, mmu-mir-6897, mmu-mir-301a, mmu-mir-139, mmu-mir-7051, mmu-let-7g, mmu-mir-6929, mmu-mir-8099-1, mmu-mir-7658, mmu-mir-378a, mmu-mir-3091, mmu-mir-7656,
mmu-mir-6905, mmu-mir-7059, mmu-mir-7048, mmu-mir-877, mmu-mir-5113, mmu-mir-1958, mmu-mir-27b, mmu-mir-7050, mmu-mir-6988, mmu-mir-148b, mmu-mir-26a-2, mmu-mir-7081, mmu-mir-1191b, mmu-mir-7036b, mmu-mir-12201, mmu-mir-1894, mmu-mir-6900, mmu-mir-140, mmu-mir-719, mmu-mir-6953, mmu-mir-29a, mmu-mir-5116, mmu-mir-5622, mmu-mir-8107, mmu-mir-1970b,
mmu-mir-7020, mmu-mir-761, mmu-mir-33, mmu-mir-6921, mmu-mir-342, mmu-mir-101b, mmu-mir-93, mmu-mir-700, mmu-mir-6922, mmu-mir-6902, mmu-mir-677, mmu-mir-6933, mmu-mir-1938, mmu-mir-6987
